# Shroom family (SHROOM)

Organism: Homo sapiens
Source: HGNC gene groups

References: PMID:19384856, PMID:29423651.

Members (4):
SHROOM1 SHROOM2 SHROOM3 SHROOM4

Identifier: HGNC group 1971
